# negative regulation of triglyceride metabolic process

Organism: Homo sapiens
Source: Harmonizome dataset GO Biological Process Annotations 2025
Set type: biological process
Association: gene-biological process associations from curated gene annotations
Measurement: association by literature curation

Any process that decreases the frequency, rate or extent of the chemical reactions and pathways involving triglyceride, any triester of glycerol. (Gene Ontology, GO_0090209)

Genes (10):
- APOC3 (apolipoprotein C3)
- CIDEC (cell death inducing DFFA like effector c)
- FBXW7 (F-box and WD repeat domain containing 7)
- GPLD1 (glycosylphosphatidylinositol specific phospholipase D1)
- LOC102724428 (salt inducible kinase 1B (putative))
- PLIN5 (perilipin 5)
- SIRT1 (sirtuin 1)
- SORL1 (sortilin related receptor 1)
- SREBF1 (sterol regulatory element binding transcription factor 1)
- TMX1 (thioredoxin related transmembrane protein 1)

Link: http://amigo.geneontology.org/amigo/term/GO:0090209
